glutamate pyruvate transaminase 2 deficiency
Homo sapiens, GenCC gene-disease validity submissions

Identifier: MONDO:0014567

Genes (1):
- GPT2 (glutamic--pyruvic transaminase 2): limited (autosomal recessive, Ambry Genetics); definitive (autosomal recessive, ClinGen) PMID:11863375 PMID:25758935; strong (autosomal recessive, Labcorp Genetics (formerly Invitae)) PMID:24901346 PMID:27601654; supportive (autosomal recessive, Orphanet) PMID:25758935 PMID:27601654; 1 more
